Organism: Homo sapiens
Source: CellMarker 2.0
Tissue: Intestine
Condition: normal

Marker genes (5):
- CD44 (CD44 molecule (IN blood group)): experiment (PMID 34875227)
- TCRß: experiment (PMID 34875227)
- PTPRC (protein tyrosine phosphatase receptor type C): reported as CD45; experiment (PMID 34875227)
- CD8A (CD8 subunit alpha): reported as CD8; experiment (PMID 34875227)
- HLA-DR: experiment (PMID 33813036)

Cell type: Activated CD8+ T cell, Intestine
Cell Ontology: CL:0000625
Papers: Deep Analysis of the Peripheral Immune System in IBD Reveals New Insight in Disease Subtyping and Response to Monotherapy or Combination Therapy. Cellular and molecular gastroenterology and hepatology 2021 (PMID 33813036) | Stem-like intestinal Th17 cells give rise to pathogenic effector T cells during autoimmunity. Cell 2021 (PMID 34875227)
